# coronary restenosis

Organism: Drosophila melanogaster
Source: Alliance of Genome Resources disease annotations
Evidence codes: IEA electronic annotation

Recurrent narrowing or constriction of a coronary artery following surgical procedures performed to alleviate a prior obstruction.

Associated genes (7):
- p53 (p53): implicated via orthology, IEA based on TP53 (Hsa)
- mys (myospheroid): implicated via orthology, IEA based on ITGB2 (Hsa)
- Ho (Heme oxygenase): implicated via orthology, IEA based on HMOX1 (Hsa)
- Ace (Acetylcholine esterase): implicated via orthology, IEA based on BCHE (Hsa)
- Myc (Myc): implicated via orthology, IEA based on Myc (Rno)
- Oda (Ornithine decarboxylase antizyme): implicated via orthology, IEA based on OAZ1 (Hsa)
- rl (rolled): implicated via orthology, IEA based on Mapk1 (Rno)

Identifier: DOID:4247
Synonyms: coronary restenoses
Parent terms: is a coronary stenosis
